# wing vein L5

Organism: Drosophila melanogaster
Source: FlyBase phenotype annotations (phenotypic class, or the anatomical structure affected)

The fifth most anterior longitudinal vein of the wing blade (Sturtevant and Bier, 1995; Stark et al., 1999; Alba et al., 2021). It encompasses the anterior cubital vein (prior to branching) and the first anterior cubital vein (Sturtevant and Bier, 1995; Fabian et al., 2016; Alba et al., 2021).

Genes whose perturbation gives this phenotype (67):
- ab (abrupt): ab<1> PMID:15073155; ab<1> PMID:7498790; ab<1> PMID:28305413; 4 more
- aos (argos): aos<hs.PSa> PMID:8026629
- ara (araucan): ara<DFM1> PMID:8620542; ara<DFM3> PMID:8620542
- ash2 (absent, small, or homeotic discs 2): ash2<I1> (ectopic, somatic clone) PMID:12068954; ash2<S112411> PMID:12068954
- ast (asteroid): ast<1> PMID:17247151
- bi (bifid): bi<D4> (cell non-autonomous, somatic clone) PMID:15073155
- cg (combgap): cg<1> PMID:28305413; cg<1> PMID:10976041
- ci (cubitus interruptus): ci<1> PMID:7705626
- cic (capicua): cic<3> PMID:27601662
- csw (corkscrew): csw<5> PMID:8948575; csw<lf> PMID:32457793; csw<LE120> PMID:8948575; 2 more
- CycE (Cyclin E): CycE<JP> PMID:12093739; CycE<2> PMID:9418862; CycE<JP> PMID:9691043
- dally (division abnormally delayed): dally<ΔGAG> PMID:38072044; dally<gem> PMID:38072044; dally<gem> PMID:15963974; 7 more
- defl (deflated): defl<unspecified> PMID:19326441
- Delta (delta): Delta<M1> (ectopic) PMID:10683181; Delta<58a17>; Delta<M1> PMID:10683181; 1 more
- dpp (decapentaplegic): dpp<s4> PMID:9056776; dpp<d6> PMID:10769238; dpp<s22> PMID:9056776; 3 more
- Dr (Drop): Dr<Δ68> (dorsal, somatic clone) PMID:11546743
- dve (defective proventriculus): dve<01738> (distal) PMID:12874133
- E(Egfr)B56 (Enhancer of Egfr B56): E(Egfr)B56<B56> PMID:9383058
- E(Mer)IIIa (E(Mer)IIIa): E(Mer)IIIa<239> PMID:11404331
- Efr (ER GDP-fucose transporter): Efr<3> PMID:19948734
- elA (elbow A): elA<1> PMID:9175495; elA<24> PMID:9175495
- elB (elbow B): elB<7> PMID:9175495; elB<5> PMID:9175495; elB<9> PMID:9175495
- EloB (Elongin B): EloB<EP3132> PMID:24204884
- emc (extra macrochaetae): emc<D> PMID:10072780; emc<D>
- en (engrailed): en<1> PMID:2504633; en<F4> PMID:7577678
- gbb (glass bottom boat): gbb<1> (distal, somatic clone) PMID:11641216; gbb<4> PMID:10353905; gbb<4> PMID:9636086; 9 more
- gfr (gang of four): gang-of-four<1> (somatic clone) PMID:20473027
- gro (groucho): gro<E28> PMID:9383058; gro<C105> PMID:9383058
- H (Hairless): H<mutNLS3NES> PMID:38790181; H<C57> PMID:9383058; H<Cfs.w+> PMID:27713501; 19 more
- Hsepi (Heparan sulfate C5-epimerase): Hsepi<d12> PMID:24133213
- jumu (jumeau): jumu<D631> PMID:10940625
- Lg (Large): Lg<1>
- Mad (Mothers against dpp): Mad<apg>; Mad<6> PMID:9258679
- magu (magu): magu<2> PMID:20453847
- N (Notch): N<264-47> PMID:11430479; N<Ax-E2> PMID:9832525; N<Ax-1> PMID:11784000; 18 more
- nub (nubbin): nub<1> PMID:9326622
- Oce (Ocellarless): Oce<1>
- Pcl (Polycomblike): Pcl<1> PMID:6813190; Pcl<3> PMID:6813190
- Prl (Proxless): Prl<1>
- pubescent (pubescent): pubescent<1>
- Ras85D (Ras oncogene at 85D): Ras85D<R68Q> PMID:21858158
- rasp (rasp): rasp<M82> (somatic clone) PMID:11748147
- rg (rugose): rg<unspecified> PMID:12072466
- rho (rhomboid): rho<ve-1> PMID:10331978; rho<ve-1> PMID:20551433; rho<ve-1> PMID:15013794; 8 more
- rl (rolled): rl<1> PMID:10835392
- rn (rotund): rn<3>; rn<921314>; rn<89386>; 3 more
- RYBP (Ring and YY1 Binding Protein): RYBP<KG08683> (distal) PMID:18562658; RYBP<Δ55> (distal) PMID:18562658
- salm (spalt major): salm<unspecified> PMID:15079076; salm<1> PMID:9006064; salm<16> PMID:9006064
- sbb (scribbler): sbb<03432> PMID:10880478
- sh-5 (short 5): sh-5<1>
- shams (shams): shams<Δ34> PMID:23754965; shams<e01256> (heat sensitive) PMID:23754965
- shi (shibire): shi<1> PMID:10704384
- sog (short gastrulation): sog<EP7> PMID:9012523; sog<EP7> PMID:12835400; sog<EP13> PMID:9012523; 6 more
- std (staroid): std<1> (heat sensitive)
- Su(dx) (Suppressor of deltex): Su(dx)<sp> (heat sensitive) PMID:9832525
- svr (silver): svr<1> PMID:16556608
- tant (tantalus): tant<2> PMID:11397012
- tara (taranis): tara<EP3463> PMID:11861561
- thb (thin bristle): thb<1>
- tou (toutatis): tou<1> PMID:11732091
- und (uninitiated): und<Δ34>; und<Δ34> PMID:10354468; und<Δ18> PMID:10354468
- vli (veins longitudinally shortened): vli<1>
- Vno (Vein off): Vno<1> PMID:28305413; Vno<1>
- vri (vrille): vri<2> (maternal effect) PMID:9258679; vri<5R8.4> (maternal effect) PMID:9258679; vri<5R5.7> (maternal effect) PMID:9258679; 5 more
- W36: W36<W36> PMID:15545659
- wdl (wavoid-like): wdl<1>
- wds (will die slowly): wds<2> PMID:4631596; wds<1> PMID:4631596

Identifier: FBbt:00004763
Parent terms: is a longitudinal vein
